# status asthmaticus

Organism: Rattus norvegicus
Source: Alliance of Genome Resources disease annotations
Evidence codes: IEA electronic annotation

An acute asthma that is characterized by an acute episode with a progressive severity that is poorly responsive to standard therapeutic measures, regardless of disease severity or phenotypic variant.

Associated genes (3):
- Mpo (myeloperoxidase): marker via orthology, IEA based on MPO (Hsa)
- Il1b (interleukin 1 beta): marker via orthology, IEA based on IL1B (Hsa)
- Il5 (interleukin 5): marker via orthology, IEA based on IL5 (Hsa)

Identifier: DOID:9362
Synonyms: Asthmatic Crises; Asthmatic Crisis; Asthmatic Shock; Asthmatic Shocks; asthma with status asthmaticus; severe asthma attack
Parent terms: is a acute asthma
